Organism: Homo sapiens
Source: Harmonizome dataset DisGeNET Gene-Disease Associations
Set type: disease
Association: gene-disease associations curated from genetic association studies
Measurement: genetic association by data aggregation from genome-wide association and other genetic association studies

Genes (129):
- MCL1 (MCL1 apoptosis regulator, BCL2 family member)
- CD1D (CD1d molecule)
- TMED7-TICAM2 (TMED7-TICAM2 readthrough)
- FLT3 (fms related receptor tyrosine kinase 3)
- WLS (Wnt ligand secretion mediator)
- RAF1 (Raf-1 proto-oncogene, serine/threonine kinase)
- CD22 (CD22 molecule)
- IFNG (interferon gamma)
- ITGAE (integrin subunit alpha E)
- ITGAX (integrin subunit alpha X)
- CDKN2B (cyclin dependent kinase inhibitor 2B)
- PIK3CG (phosphatidylinositol-4,5-bisphosphate 3-kinase catalytic subunit gamma)
- IL3 (interleukin 3)
- CXCR3 (C-X-C motif chemokine receptor 3)
- IFNL3 (interferon lambda 3)
- ANXA5 (annexin A5)
- IL2RA (interleukin 2 receptor subunit alpha)
- CD81 (CD81 molecule)
- IL3RA (interleukin 3 receptor subunit alpha)
- MAP2K7 (mitogen-activated protein kinase kinase 7)
- B3GAT1 (beta-1,3-glucuronyltransferase 1)
- PRAME (PRAME nuclear receptor transcriptional regulator)
- MARCKSL1 (MARCKS like 1)
- CCND1 (cyclin D1)
- BRAF (B-Raf proto-oncogene, serine/threonine kinase)
- BTK (Bruton tyrosine kinase)
- MAP2K1 (mitogen-activated protein kinase kinase 1)
- ZHX2 (zinc fingers and homeoboxes 2)
- SYN2 (synapsin II)
- DOK2 (docking protein 2)
- CD38 (CD38 molecule)
- ABCC1 (ATP binding cassette subfamily C member 1 (ABCC1 blood group))
- F2R (coagulation factor II thrombin receptor)
- ROCK1 (Rho associated coiled-coil containing protein kinase 1)
- EGF (epidermal growth factor)
- IFNA13 (interferon alpha 13)
- CDKN2A (cyclin dependent kinase inhibitor 2A)
- TICAM2 (TIR domain containing adaptor molecule 2)
- IL1B (interleukin 1 beta)
- CD79B (CD79b molecule)
- ALKBH3 (alkB homolog 3, alpha-ketoglutarate dependent dioxygenase)
- PSMD9 (proteasome 26S subunit, non-ATPase 9)
- RAPH1 (Ras association (RalGDS/AF-6) and pleckstrin homology domains 1)
- NCAM1 (neural cell adhesion molecule 1)
- PPP1R13L (protein phosphatase 1 regulatory subunit 13 like)
- NOTCH2 (notch receptor 2)
- ABL1 (ABL proto-oncogene 1, non-receptor tyrosine kinase)
- HLA-DRB1 (major histocompatibility complex, class II, DR beta 1)
- PIK3CD (phosphatidylinositol-4,5-bisphosphate 3-kinase catalytic subunit delta)
- CD200 (CD200 molecule)
- HEXB (hexosaminidase subunit beta)
- PAX5 (paired box 5)
- SYNJ2 (synaptojanin 2)
- CTTN (cortactin)
- SOX11 (SRY-box transcription factor 11)
- ATM (ATM serine/threonine kinase)
- ABCB1 (ATP binding cassette subfamily B member 1)
- CD19 (CD19 molecule)
- FCRL5 (Fc receptor like 5)
- SPN (sialophorin)
- CD44 (CD44 molecule (IN blood group))
- ACSBG1 (acyl-CoA synthetase bubblegum family member 1)
- IL4 (interleukin 4)
- LOC102724971 (putative V-set and immunoglobulin domain-containing-like protein IGHV4OR15-8)
- LOC101929726
- ENPP1 (ectonucleotide pyrophosphatase/phosphodiesterase 1)
- LTA (lymphotoxin alpha)
- TP53 (tumor protein p53)
- RNH1 (ribonuclease/angiogenin inhibitor 1)
- PIK3CB (phosphatidylinositol-4,5-bisphosphate 3-kinase catalytic subunit beta)
- TBC1D9 (TBC1 domain family member 9)
- SERPINA5 (serpin family A member 5)
- SMUG1 (single-strand-selective monofunctional uracil-DNA glycosylase 1)
- CIB1 (calcium and integrin binding 1)
- ANXA1 (annexin A1)
- AICDA (activation induced cytidine deaminase)
- SHC3 (SHC adaptor protein 3)
- TNF (tumor necrosis factor)
- PTH (parathyroid hormone)
- KLF2 (KLF transcription factor 2)
- TMED7 (transmembrane p24 trafficking protein 7)
- CYP19A1 (cytochrome P450 family 19 subfamily A member 1)
- PPARGC1A (PPARG coactivator 1 alpha)
- MAPK1 (mitogen-activated protein kinase 1)
- TBX21 (T-box transcription factor 21)
- ITGB2 (integrin subunit beta 2)
- CDKN1B (cyclin dependent kinase inhibitor 1B)
- NDUFAB1 (NADH:ubiquinone oxidoreductase subunit AB1)
- EPHB2 (EPH receptor B2)
- PIK3CA (phosphatidylinositol-4,5-bisphosphate 3-kinase catalytic subunit alpha)
- IFI27 (interferon alpha inducible protein 27)
- KRT20 (keratin 20)
- DBR1 (debranching RNA lariats 1)
- ADA (adenosine deaminase)
- RHOH (ras homolog family member H)
- BCL2L11 (BCL2 like 11)
- GDF1 (growth differentiation factor 1)
- BCR (BCR activator of RhoGEF and GTPase)
- ERBB2 (erb-b2 receptor tyrosine kinase 2)
- MS4A1 (membrane spanning 4-domains A1)
- GSTP1 (glutathione S-transferase pi 1)
- GRAP2 (GRB2 related adaptor protein 2)
- ZNRD2 (zinc ribbon domain containing 2)
- CD160 (CD160 molecule)
- IGH (immunoglobulin heavy locus)
- KMT2A (lysine methyltransferase 2A)
- ABCB6 (ATP binding cassette subfamily B member 6 (LAN blood group))
- CXCL8 (C-X-C motif chemokine ligand 8)
- MME (membrane metalloendopeptidase)
- ENC1 (ectodermal-neural cortex 1)
- ITK (IL2 inducible T cell kinase)
- CD40 (CD40 molecule)
- IL1A (interleukin 1 alpha)
- BCL2 (BCL2 apoptosis regulator)
- DCTN6 (dynactin subunit 6)
- SKAP1 (src kinase associated phosphoprotein 1)
- MYD88 (MYD88 innate immune signal transduction adaptor)
- IL2 (interleukin 2)
- IFNA1 (interferon alpha 1)
- LOC102723407 (immunoglobulin heavy variable 4-38-2-like)
- TGFB1 (transforming growth factor beta 1)
- CSF3 (colony stimulating factor 3)
- IL10 (interleukin 10)
- APOH (apolipoprotein H)
- IL6 (interleukin 6)
- TNFRSF13C (TNF receptor superfamily member 13C)
- NSA2 (NSA2 ribosome biogenesis factor)
- CR2 (complement C3d receptor 2)
- ISG20 (interferon stimulated exonuclease gene 20)

Gene list: Hairy Cell Leukemia
Link: https://www.disgenet.org/browser/0/1/0/C0023443
